bub1b
Homo sapiens, Harmonizome dataset GeneRIF Biological Term Annotations

BUB1 mitotic checkpoint serine/threonine kinase B. This gene encodes a kinase involved in spindle checkpoint function. The protein has been localized to the kinetochore and plays a role in the inhibition of the anaphase-promoting complex/cyclosome (APC/C), delaying the onset of anaphase and ensuring proper chromosome segregation. Impaired spindle checkpoint function has been found in many forms of cancer. [provided by RefSeq, Jul 2008] (NCBI Entrez Gene Database, 701)

Set type: biological term
Association: gene-biological term associations from literature-supported statements describing functions of genes
Measurement: association by literature curation

Genes (9):
PINK1 ZNF143 NEK2 BRCA2 CHEK2 BUB1B PBK MAD2L1 ATM
